Organism: Caenorhabditis elegans
Source: Alliance of Genome Resources disease annotations
Evidence codes: IEA electronic annotation

Associated genes (35):
- arf-6 (ADP-ribosylation factor 6): implicated via orthology, IEA based on Arf6 (Dme)
- arx-7 (Actin-related protein 2/3 complex subunit 5): implicated via orthology, IEA based on Arpc5 (Dme)
- C46H11.3 (putative actin-related protein 2/3 complex subunit 5): implicated via orthology, IEA based on Arpc5 (Dme)
- cct-2 (T-complex protein 1 subunit beta): implicated via orthology, IEA based on CCT2 (Dme)
- cht-1 (putative endochitinase): implicated via orthology, IEA based on CHIT1 (Hsa)
- dkf-1 (Serine/threonine-protein kinase dkf-1): implicated via orthology, IEA based on PKD (Dme)
- dkf-2 (Serine/threonine-protein kinase dkf-2): implicated via orthology, IEA based on PKD (Dme)
- F33H2.3 (Acidic leucine-rich nuclear phosphoprotein 32-related protein 1): implicated via orthology, IEA based on Mapmodulin (Dme)
- ftn-1 (Ferritin): implicated via orthology, IEA based on Fer3HCH (Dme)
- ftn-2 (Ferritin): implicated via orthology, IEA based on Fer3HCH (Dme)
- fut-3 (Alpha-(1,3)-fucosyltransferase fut-3): implicated via orthology, IEA based on FutA (Dme)
- fut-4 (Fucosyltransferase): implicated via orthology, IEA based on FutA (Dme)
- fut-5 (Alpha-(1,3)-fucosyltransferase fut-5): implicated via orthology, IEA based on FutA (Dme)
- fut-6 (Alpha-(1,3)-fucosyltransferase fut-6): implicated via orthology, IEA based on FutA (Dme)
- ife-1 (Eukaryotic translation initiation factor 4E-1;eIF-4F 25 kDa subunit): implicated via orthology, IEA based on eIF4E4 (Dme)
- ife-2 (Eukaryotic translation initiation factor 4E-2): implicated via orthology, IEA based on eIF4E4 (Dme)
- ife-3 (Eukaryotic translation initiation factor 4E-3): implicated via orthology, IEA based on eIF4E4 (Dme)
- ife-5 (Eukaryotic translation initiation factor 4E-5): implicated via orthology, IEA based on eIF4E4 (Dme)
- npp-20 (Protein SEC13 homolog): implicated via orthology, IEA based on Sec13 (Dme)
- npp-23 (WD_REPEATS_REGION domain-containing protein): implicated via orthology, IEA based on Nup43 (Dme)
- pha-2 (Homeobox protein HEX homolog pha-2): implicated via orthology, IEA based on HHEX (Dme)
- ragc-1 (Ras-related GTP-binding protein C): implicated via orthology, IEA based on RagC-D (Dme)
- skr-1 (Skp1-related protein): implicated via orthology, IEA based on SkpB (Dme)
- skr-2 (Skp1-related protein): implicated via orthology, IEA based on SkpB (Dme)
- skr-3 (Skp1-related protein): implicated via orthology, IEA based on SkpB (Dme)
- skr-4 (Skp1-related protein): implicated via orthology, IEA based on SkpB (Dme)
- skr-5 (Skp1-related protein): implicated via orthology, IEA based on SkpB (Dme)
- skr-6 (Skp1_POZ domain-containing protein): implicated via orthology, IEA based on SkpB (Dme)
- smap-1 (Arf-GAP domain-containing protein): implicated via orthology, IEA based on CG8243 (Dme)
- swsn-3 (HMG box domain-containing protein): implicated via orthology, IEA based on Bap111 (Dme)
- T19H12.2 (Acidic leucine-rich nuclear phosphoprotein 32-related protein 2): implicated via orthology, IEA based on Mapmodulin (Dme)
- tceb-3 (Transcription elongation factor B polypeptide 3): implicated via orthology, IEA based on EloA (Dme)
- trmt-6 (tRNA (adenine(58)-N(1))-methyltransferase non-catalytic subunit TRM6): implicated via orthology, IEA based on Trmt6 (Dme)
- ubxn-4 (UBX domain-containing protein 4): implicated via orthology, IEA based on CG8042 (Dme)
- W02D3.12 (Succinate dehydrogenase assembly factor 4, mitochondrial): implicated via orthology, IEA based on Sirup (Dme)

Further genes annotated to more specific terms (6):
- clec-196 (C-type lectin domain-containing protein)
- F25D1.3 (Interleukin-17)
- ilcr-1 (Interleukin cytokine receptor-related protein 1)
- ilcr-2 (Interleukin cytokine receptor-related protein 2)
- jnk-1 (Stress-activated protein kinase jnk-1)
- sta-1 (Signal transducer and activator of transcription 1)

Disease: candidiasis
An opportunistic mycosis that involves fungal infection of the mouth, throat, skin, scalp, vagina, fingers, nails, bronchi, lungs, heart and brain by Candida species, of which Candida albicans is the most common. Systemic Candida infections are usually confined to severely immunocompromised persons.
Identifier: DOID:1508
Synonyms: candidiases; disseminated candidiasis; moniliases; moniliasis
Parent terms: is a opportunistic mycosis
Child terms with annotated genes: chronic mucocutaneous candidiasis (6)
